GO term: D-glucose transmembrane transport
Species: Escherichia coli K-12
Database: Gene Ontology annotations
Description: The process in which D-glucose is transported across a membrane.
Identifier: GO:1904659
Synonyms: glucose transmembrane transport
Parent terms: is a hexose transmembrane transport
Child terms with annotated genes: D-glucose import across plasma membrane (4)
Aspect: biological process
Evidence codes: IBA biological aspect of ancestor; IDA direct assay; IEA electronic annotation; IMP mutant phenotype

Genes annotated directly (5):
- malX (PTS enzyme IIBC component MalX): involved in, IBA
- ptsG (glucose-specific PTS enzyme IIBC component): involved in, IMP PMID:22234496; IEA; IBA
- setA (sugar exporter SetA): acts upstream of or within, IDA PMID:10438463 | involved in, IBA
- setB (sugar exporter SetB): acts upstream of or within, IDA PMID:10438463 | involved in, IBA
- setC (putative exporter SetC): involved in, IBA

Further genes annotated to more specific terms (3):
- manX (mannose-specific PTS enzyme IIAB component)
- manY (mannose-specific PTS enzyme IIC component)
- manZ (mannose-specific PTS enzyme IID component)
